negative regulation of snRNA transcription by RNA polymerase II
Canis lupus familiaris, Gene Ontology annotations

Any process that stops, prevents or reduces the frequency, rate or extent of snRNA transcription mediated by RNA polymerase II.

Identifier: GO:1905381
Synonyms: down regulation of snRNA transcription from Pol II promoter; down regulation of snRNA transcription from RNA polymerase II promoter; down-regulation of snRNA transcription from Pol II promoter; down-regulation of snRNA transcription from RNA polymerase II promoter; downregulation of snRNA transcription from Pol II promoter; downregulation of snRNA transcription from RNA polymerase II promoter
Parent terms: is a negative regulation of transcription by RNA polymerase II; is a regulation of snRNA transcription by RNA polymerase II
Regulates: negatively regulates snRNA transcription by RNA polymerase II
Aspect: biological process
Evidence codes: IEA electronic annotation

Genes annotated directly (1):
- CC2D1A (coiled-coil and C2 domain containing 1A): involved in, IEA
